# Graves' disease

Organism: Xenopus laevis
Source: Alliance of Genome Resources disease annotations
Evidence codes: IEA electronic annotation

An autoimmune disease of endocrine system that involves production of excessive amount of thyroid hormones, located in thyroid gland.

Associated genes (62):
- adipoq.L (adiponectin, C1Q and collagen domain containing L homeolog): marker via orthology, IEA based on ADIPOQ (Hsa)
- adipoq.S (adiponectin, C1Q and collagen domain containing S homeolog): marker via orthology, IEA based on ADIPOQ (Hsa)
- adrb2.L (adrenoceptor beta 2 L homeolog): implicated via orthology, IEA based on ADRB2 (Hsa)
- adrb2.S (adrenoceptor beta 2 S homeolog): implicated via orthology, IEA based on ADRB2 (Hsa)
- c4a.L (complement C4A (Rodgers blood group) L homeolog): implicated via orthology, IEA based on C4A (Hsa)
- cat.2.L (catalase, gene 2 L homeolog): marker via orthology, IEA based on CAT (Hsa)
- cat.2.S (catalase, gene 2 S homeolog): marker via orthology, IEA based on CAT (Hsa)
- cat.3.L (catalase, gene 3 L homeolog): marker via orthology, IEA based on CAT (Hsa)
- cat.3.S (catalase, gene 3 S homeolog): marker via orthology, IEA based on CAT (Hsa)
- cat.L (catalase, gene 1 L homeolog): marker via orthology, IEA based on CAT (Hsa)
- cd40.L (CD40 molecule, TNF receptor superfamily member 5 L homeolog): implicated via orthology, IEA based on CD40 (Hsa)
- cd40.S (CD40 molecule, TNF receptor superfamily member 5 S homeolog): implicated via orthology, IEA based on CD40 (Hsa)
- cd40lg.L (CD40 ligand (TNF superfamily, member 5, hyper-IgM syndrome) L homeolog): implicated via orthology, IEA based on CD40LG (Hsa)
- cd40lg.S (CD40 ligand (TNF superfamily, member 5, hyper-IgM syndrome) S homeolog): implicated via orthology, IEA based on CD40LG (Hsa)
- ctla4.L (cytotoxic T-lymphocyte associated protein 4 L homeolog): implicated via orthology, IEA based on CTLA4 (Hsa)
- ctla4.S (cytotoxic T-lymphocyte associated protein 4 S homeolog): implicated via orthology, IEA based on CTLA4 (Hsa)
- cyp1a1.L (cytochrome P450 family 1 subfamily A member 1 L homeolog): implicated via orthology, IEA based on CYP1A1 (Hsa)
- cyp1a1.S (cytochrome P450 family 1 subfamily A member 1 S homeolog): implicated via orthology, IEA based on CYP1A1 (Hsa)
- dnmt1.L (DNA methyltransferase 1 L homeolog): implicated via orthology, IEA based on DNMT1 (Hsa)
- dnmt1.S (DNA methyltransferase 1 S homeolog): implicated via orthology, IEA based on DNMT1 (Hsa)
- esr2.L (estrogen receptor 2 L homeolog): implicated via orthology, IEA based on ESR2 (Hsa)
- fas.S (Fas cell surface death receptor S homeolog): marker via orthology, IEA based on FAS (Hsa)
- fkbp1b.L (FKBP prolyl isomerase 1B L homeolog): implicated via orthology, IEA based on FKBP1B (Hsa)
- fkbp1b.S (FKBP prolyl isomerase 1B S homeolog): implicated via orthology, IEA based on FKBP1B (Hsa)
- gc.S (group-specific component (vitamin D binding protein) S homeolog): implicated via orthology, IEA based on GC (Hsa)
- gstp1.L (glutathione S-transferase pi 1 L homeolog): implicated via orthology, IEA based on GSTP1 (Hsa)
- ifng.L (interferon gamma L homeolog): implicated via orthology, IEA based on IFNG (Hsa)
- ifng.S (interferon gamma S homeolog): implicated via orthology, IEA based on IFNG (Hsa)
- igf1.L (insulin like growth factor 1 L homeolog): marker via orthology, IEA based on IGF1 (Hsa)
- igf1.S (insulin like growth factor 1 S homeolog): marker via orthology, IEA based on IGF1 (Hsa)
- igf1r.L (insulin like growth factor 1 receptor L homeolog): marker via orthology, IEA based on IGF1R (Hsa)
- igf1r.S (insulin like growth factor 1 receptor S homeolog): marker via orthology, IEA based on IGF1R (Hsa)
- il10.L (interleukin 10 L homeolog): marker via orthology, IEA based on IL10 (Hsa)
- il10.S (interleukin 10 S homeolog): marker via orthology, IEA based on IL10 (Hsa)
- il18.L (interleukin 18 gene 1 L homeolog): marker via orthology, IEA based on IL18 (Hsa)
- il18.S (interleukin 18 gene 1 S homeolog): marker via orthology, IEA based on IL18 (Hsa)
- il1b.L (interleukin 1 beta L homeolog): implicated via orthology, IEA based on IL1B (Hsa)
- il1b.S (interleukin 1 beta S homeolog): implicated via orthology, IEA based on IL1B (Hsa)
- il6.L (interleukin 6 L homeolog): implicated via orthology, IEA based on IL6 (Hsa) | marker via orthology, IEA based on IL6 (Hsa)
- il6.S (interleukin 6 S homeolog): implicated via orthology, IEA based on IL6 (Hsa) | marker via orthology, IEA based on IL6 (Hsa)
- il6r.L (interleukin 6 receptor L homeolog): marker via orthology, IEA based on IL6R (Hsa)
- il6r.S (interleukin 6 receptor S homeolog): marker via orthology, IEA based on IL6R (Hsa)
- itgb3.L (integrin subunit beta 3 L homeolog): marker via orthology, IEA based on ITGB3 (Hsa)
- lta.L (lymphotoxin alpha L homeolog): implicated via orthology, IEA based on LTA (Hsa)
- lta.S (lymphotoxin alpha S homeolog): implicated via orthology, IEA based on LTA (Hsa)
- mthfr.L (methylenetetrahydrofolate reductase (NAD(P)H) L homeolog): implicated via orthology, IEA based on MTHFR (Hsa)
- mthfr.S (methylenetetrahydrofolate reductase (NAD(P)H) S homeolog): implicated via orthology, IEA based on MTHFR (Hsa)
- ogg1.L (8-oxoguanine DNA glycosylase L homeolog): implicated via orthology, IEA based on OGG1 (Hsa)
- ptpn22.L (protein tyrosine phosphatase non-receptor type 22 L homeolog): implicated via orthology, IEA based on PTPN22 (Hsa)
- serpine1.L (serpin peptidase inhibitor, clade E (nexin, plasminogen activator inhibitor type 1), member 1 L homeolog): implicated via orthology, IEA based on SERPINE1 (Hsa)
- serpine1.S (serpin peptidase inhibitor, clade E (nexin, plasminogen activator inhibitor type 1), member 1 S homeolog): implicated via orthology, IEA based on SERPINE1 (Hsa)
- tg.L (thyroglobulin L homeolog): implicated via orthology, IEA based on TG (Hsa)
- tnf.L (tumor necrosis factor L homeolog): implicated via orthology, IEA based on TNF (Hsa)
- tnf.S (tumor necrosis factor S homeolog): implicated via orthology, IEA based on TNF (Hsa)
- tp53.L (tumor protein p53 L homeolog): implicated via orthology, IEA based on TP53 (Hsa)
- tp53.S (tumor protein p53 S homeolog): implicated via orthology, IEA based on TP53 (Hsa)
- tshr.L (thyroid stimulating hormone receptor L homeolog): implicated via orthology, IEA based on TSHR (Hsa)
- tshr.S (thyroid stimulating hormone receptor S homeolog): implicated via orthology, IEA based on TSHR (Hsa)
- vdr.L (vitamin D receptor L homeolog): implicated via orthology, IEA based on VDR (Hsa)
- vdr.S (vitamin D receptor S homeolog): implicated via orthology, IEA based on VDR (Hsa)
- vegfa.L (vascular endothelial growth factor A L homeolog): implicated via orthology, IEA based on VEGFA (Hsa)
- vegfa.S (vascular endothelial growth factor A S homeolog): implicated via orthology, IEA based on VEGFA (Hsa)

Further genes annotated to more specific terms (3):
kif1a.L, kif1a.S, ca1.L

Identifier: DOID:12361
Synonyms: autoimmune hyperthyroidism; Basedow's disease; Basedow disease; Basedows disease; exophthalmic goiter; exophthalmic goiters
Parent terms: is a autoimmune disease of endocrine system; is a goiter; is a hyperthyroidism; is a orbital disease
Child terms with annotated genes: Graves ophthalmopathy (25)
